Organism: Mus musculus
Source: Gene Ontology annotations
Aspect: biological process
Evidence codes: IEA electronic annotation

Genes annotated directly (1):
- Srd5a2 (steroid 5 alpha-reductase 2): involved in, IEA

GO term: phthalate metabolic process
The chemical reactions and pathways involving phthalate, the anion of phthalic acid. Phthalic acid diesters are used industrially in the production of a variety of household and consumer goods including plastic polymers, lubricating oils, and carriers for perfumes in cosmetics, while phthalic acid itself is used industrially as a plasticizer. Terephthalate is used in the synthesis of polyethylene terephthalate (polyethene terephthlate, abbreviated PET or PETE), a plastic polymer with many commercial uses.
Identifier: GO:0018963
Synonyms: phthalate metabolism; phthalic acid metabolic process; phthalic acid metabolism
Parent terms: is a benzene-containing compound metabolic process; is a dicarboxylic acid metabolic process
